Set: ventricular septum morphogenesis
Species: Homo sapiens
Database: Harmonizome dataset GO Biological Process Annotations
Description: The developmental process in which a ventricular septum is generated and organized. A ventricular septum is an anatomical structure that separates the lower chambers (ventricles) of the heart from one another. (Gene Ontology, GO_0060412)
Link: http://amigo.geneontology.org/amigo/term/GO:0060412
Set type: biological process
Association: gene-biological process associations from curated gene annotations
Measurement: association by literature curation

Genes (21):
- SAV1 (salvador family WW domain containing protein 1)
- SOX11 (SRY-box transcription factor 11)
- HEY1 (hes related family bHLH transcription factor with YRPW motif 1)
- NKX2-5 (NK2 homeobox 5)
- RBM15 (RNA binding motif protein 15)
- EGLN1 (egl-9 family hypoxia inducible factor 1)
- TBX3 (T-box transcription factor 3)
- FGFRL1 (fibroblast growth factor receptor like 1)
- HEYL (hes related family bHLH transcription factor with YRPW motif like)
- PROX1 (prospero homeobox 1)
- SMAD7 (SMAD family member 7)
- HEY2 (hes related family bHLH transcription factor with YRPW motif 2)
- NOTCH1 (notch receptor 1)
- HES1 (hes family bHLH transcription factor 1)
- ZFPM1 (zinc finger protein, FOG family member 1)
- CITED2 (Cbp/p300 interacting transactivator with ED-rich tail 2)
- SOX4 (SRY-box transcription factor 4)
- PITX2 (paired like homeodomain 2)
- ZFPM2 (zinc finger protein, FOG family member 2)
- GJA5 (gap junction protein alpha 5)
- WNT11 (Wnt family member 11)
